GOBP_CAMP_METABOLIC_PROCESS
Homo sapiens, MSigDB 2026.2.Hs, GO biological process

cAMP metabolic process

Exact source: GO:0046058

Members (25):
ADCY4, NTSR1, ADCY9, PDE4D, PDE4A, ADCYAP1R1, PTH, ADCY10, PDE7A, ADCY5, ADCY7, CARTPT, PDE4B, ADCY3, PDE8A, ADCY8, PDE10A, PDE8B, ADCY2, PDE7B, PDE4C, ADCY1, PTHLH, EPHA2, ADCY6
